Organism: Mus musculus
Source: miEAA, miRBase Seed family mature

microRNAs (1):
mmu-miR-29c-5p

microRNA set: GACCGAU
